ELAVL1
Homo sapiens, miEAA, NPInter mature

microRNAs (49):
hsa-miR-526b-3p, hsa-miR-129-2-3p, hsa-miR-522-3p, hsa-miR-3130-3p, hsa-miR-29b-2-5p, hsa-miR-21-3p, hsa-miR-4277, hsa-miR-3152-3p, hsa-miR-3128, hsa-miR-519c-3p, hsa-miR-3154, hsa-miR-298, hsa-miR-526a-5p, hsa-miR-509-3p, hsa-miR-555, hsa-miR-548m, hsa-miR-124-3p, hsa-miR-4255, hsa-miR-3156-5p, hsa-miR-520c-3p, hsa-miR-126-3p, hsa-miR-548p, hsa-miR-3168, hsa-miR-10a-3p, hsa-miR-221-3p,
hsa-miR-485-3p, hsa-miR-93-3p, hsa-miR-133a-3p, hsa-miR-518f-3p, hsa-miR-1537-3p, hsa-miR-519b-3p, hsa-miR-1304-5p, hsa-miR-31-3p, hsa-miR-561-3p, hsa-miR-548o-3p, hsa-miR-523-3p, hsa-miR-452-3p, hsa-miR-518d-3p, hsa-miR-548s, hsa-miR-3121-3p, hsa-miR-1305, hsa-miR-1323, hsa-miR-323b-3p, hsa-miR-9-3p, hsa-miR-133b, hsa-miR-519a-3p, hsa-miR-512-3p, hsa-miR-518e-3p, hsa-miR-548x-3p
